# response to axon injury (GO:0048678)

Organism: Danio rerio
Source: FishEnrichr library GO Biological Process 2018
Set type: genes annotated to a Gene Ontology biological process

Genes (14):
- hmgb1a (high mobility group box 1a)
- lingo1a (leucine rich repeat and Ig domain containing 1a)
- mcamb (melanoma cell adhesion molecule b)
- dcc (DCC netrin 1 receptor)
- ascl1a (achaete-scute family bHLH transcription factor 1a)
- l1camb (L1 cell adhesion molecule, paralog b)
- gap43 (growth associated protein 43)
- dpysl2b (dihydropyrimidinase like 2b)
- lgmn (legumain)
- neurog1 (neurogenin 1)
- sema4d (sema domain, immunoglobulin domain (Ig), transmembrane domain (TM) and short cytoplasmic domain, (semaphorin) 4D)
- rtn4b (reticulon 4b)
- cnp (2',3'-cyclic nucleotide 3' phosphodiesterase)
- ptena (phosphatase and tensin homolog A)
